Organism: Mus musculus
Source: Gene Ontology annotations
Aspect: biological process
Evidence codes: IDA direct assay; IEA electronic annotation; IGI genetic interaction; IMP mutant phenotype; ISO sequence orthology; ISS sequence or structural similarity

Genes annotated directly (15):
- Adcy1 (adenylate cyclase 1): involved in, IMP PMID:10482244
- Adcy8 (adenylate cyclase 8): involved in, IMP PMID:10482244
- Chrna7 (cholinergic receptor, nicotinic, alpha polypeptide 7): involved in, IGI with ComplexPortal:CPX-1134, UniProtKB:P05067-PRO_0000000092 (occurs in hippocampal formation; part of response to amyloid-beta) PMID:19118188; IDA (occurs in CA1 field of hippocampus; happens during prime adult stage) PMID:20974225; IGI with UniProtKB:P05067 (occurs in CA1 field of hippocampus; happens during prime adult stage) PMID:20974225
- Cpeb3 (cytoplasmic polyadenylation element binding protein 3): involved in, IMP PMID:26074003
- Eif2ak4 (eukaryotic translation initiation factor 2 alpha kinase 4): involved in, IMP PMID:16121183
- Ephb2 (Eph receptor B2): involved in, IMP (occurs in dentate gyrus granule cell) PMID:21113149
- Igsf11 (immunoglobulin superfamily, member 11): involved in, IMP PMID:26595655
- Lgmn (legumain): involved in, IGI with UniProtKB:P10636 (occurs in CA1 field of hippocampus) PMID:25326800
- Mme (membrane metallo endopeptidase): involved in, IGI with UniProtKB:P05067 (occurs in dentate gyrus of hippocampal formation) PMID:16636059
- Reln (reelin): involved in, IDA (occurs in hippocampal neuron) PMID:21852430
- Shank3 (SH3 and multiple ankyrin repeat domains 3): involved in, IMP PMID:21167025
- Shisa7 (shisa family member 7): involved in, IMP PMID:29199957
- Slc18a3 (solute carrier family 18 (vesicular monoamine), member 3): involved in, IMP PMID:23045697
- Sqstm1 (sequestosome 1): involved in, IMP PMID:19004011
- Zdhhc2 (zinc finger, DHHC domain containing 2): involved in, ISS; ISO; IEA

Genes annotated directly: involved in, ISO (10):
- Drd1 (dopamine receptor D1)
- App (amyloid beta precursor protein)
- Fmr1 (fragile X messenger ribonucleoprotein 1)
- Adrb1 (adrenergic receptor, beta 1)
- Nptn (neuroplastin)
- Stau1 (staufen double-stranded RNA binding protein 1)
- Ptpn5 (protein tyrosine phosphatase, non-receptor type 5)
- Crtc1 (CREB regulated transcription coactivator 1)
- Nos1 (nitric oxide synthase 1, neuronal)
- Akap5 (A kinase anchor protein 5)

Genes annotated directly: involved in, ISO; IEA (6):
- Pde9a (phosphodiesterase 9A)
- Drd2 (dopamine receptor D2)
- Creb1 (cAMP responsive element binding protein 1)
- Adora2a (adenosine A2a receptor)
- Prkar1b (protein kinase, cAMP dependent regulatory, type I beta)
- Nrgn (neurogranin)

GO term: positive regulation of long-term synaptic potentiation
Any process that activates or increases the frequency, rate or extent of long-term synaptic potentiation.
Identifier: GO:1900273
Synonyms: up regulation of long-term synaptic potentiation; up-regulation of long-term synaptic potentiation; upregulation of long-term synaptic potentiation
Parent terms: is a positive regulation of synaptic transmission; is a regulation of long-term synaptic potentiation
Regulates: positively regulates long-term synaptic potentiation
